# N-terminal peptidyl-methionine acetylation

Organism: Candida albicans SC5314
Source: Gene Ontology annotations
Aspect: biological process
Evidence codes: IEA electronic annotation

The acetylation of the N-terminal methionine of proteins to form the derivative N-acetyl-L-methionine.

Genes annotated directly (2):
- CAALFM_C302210CA (uncharacterized protein): acts upstream of or within, IEA
- CAALFM_C401760WA (peptide alpha-N-acetyltransferase): acts upstream of or within, IEA

Identifier: GO:0017196
Parent terms: is a N-terminal protein amino acid acetylation; is a peptidyl-methionine modification
